# pac1

Organism: Homo sapiens
Source: Harmonizome dataset GeneRIF Biological Term Annotations
Set type: biological term
Association: gene-biological term associations from literature-supported statements describing functions of genes
Measurement: association by literature curation

Genes (21):
ADCYAP1, ADCYAP1R1, APP, CCL3, CCL5, CD63, DUSP2, E2F1, IL10, INS, ITGB3, MMP14, MMP9, PSMG1, PSMG2, PTK2B, SELP, TP53, VIP, VIPR1, VIPR2
